Toll-like receptor 4 binding
Homo sapiens, Gene Ontology annotations

Binding to a Toll-like 4 protein, a pattern recognition receptor that binds bacterial lipopolysaccharide (LPS) to initiate an innate immune response.

Identifier: GO:0035662
Synonyms: TLR4 binding
Parent terms: is a Toll-like receptor binding
Aspect: molecular function
Evidence codes: IBA biological aspect of ancestor; IDA direct assay; IEA electronic annotation; IPI physical interaction; NAS non-traceable author statement; TAS traceable author statement

Genes annotated directly (4):
- LY96 (lymphocyte antigen 96): enables, IEA
- S100A8 (S100 calcium binding protein A8): enables, TAS PMID:22489132
- S100A9 (S100 calcium binding protein A9): enables, TAS PMID:22489132
- TIRAP (TIR domain containing adaptor protein): enables, IPI with TLR4 PMID:19509286; IBA

Shown not to apply (1):
- DAB2IP (DAB2 interacting protein): enables, IDA PMID:19948740

Complexes and other annotated entities (4):
- Calprotectin heterodimer: enables, NAS PMID:25597447
- S100A8 complex: enables, NAS PMID:22489132
- S100A9 complex: enables, NAS PMID:23123827
- Calprotectin heterotetramer: enables, NAS PMID:25597447
